# fructose-bisphosphate aldolase activity

Organism: Bos taurus
Source: Gene Ontology annotations
Aspect: molecular function
Evidence codes: IBA biological aspect of ancestor; IEA electronic annotation; ISS sequence or structural similarity

Catalysis of the reaction: beta-D-fructose 1,6-bisphosphate = D-glyceraldehyde 3-phosphate + dihydroxyacetone phosphate.

Genes annotated directly (3):
- ALDOA (aldolase, fructose-bisphosphate A): enables, IEA
- ALDOB (aldolase, fructose-bisphosphate B): enables, IEA; IBA; ISS
- ALDOC (aldolase, fructose-bisphosphate C): enables, IEA

Identifier: GO:0004332
Parent terms: is a aldehyde-lyase activity
